Disease: Jalili syndrome
Species: Rattus norvegicus
Database: Alliance of Genome Resources disease annotations
Description: A syndrome characterized by amelogenesis imperfecta and cone-rod retinal dystrophy that has material basis in homozygous or compound heterozygous mutation in CNNM4 on chromosome 2q11.2.
Identifier: DOID:0111404
Synonyms: cone rod dystrophy-amelogenesis imperfecta; cone rod dystrophy-amelogenesis imperfecta syndrome; cone-rod dystrophy and amelogenesis imperfecta
Parent terms: is a cone-rod dystrophy; is a autosomal recessive disease; is a retinitis pigmentosa; is a amelogenesis imperfecta; is a syndrome
Evidence codes: IEA electronic annotation

Associated genes (1):
- Cnnm4 (cyclin and CBS domain divalent metal cation transport mediator 4): implicated via orthology, IEA based on CNNM4 (Hsa)
